epithelioid trophoblastic tumor
Homo sapiens, Harmonizome dataset DISEASES Text-mining Gene-Disease Association Evidence Scores

Set type: disease
Association: gene-disease associations from automated text-mining of biomedical literature
Measurement: association by text-mining

Genes (23):
CSH1, CSH2, INHA, MCAM, HLA-G, KRT18, LGALS1, PTPRJ, KRT7, ALPG, ALPP, ALPL, SEM1, CEACAM1, PAK1, MCM7, MUC4, CDKN1C, CDKN2A, CTSC, EGFR, CDH1, KRT5
